Organism: Homo sapiens
Source: Gene Ontology annotations
Aspect: biological process
Further genes annotated only to more specific terms: 304
Evidence codes: IEA electronic annotation; IMP mutant phenotype; ISS sequence or structural similarity

Genes annotated directly (3):
- PRKDC (protein kinase, DNA-activated, catalytic subunit): involved in, IMP (occurs in colon epithelial cell) PMID:18710952
- SIX4 (SIX homeobox 4): involved in, ISS; IEA
- UHRF1 (ubiquitin like with PHD and ring finger domains 1): involved in, IMP PMID:15361834

Genes annotated directly: involved in, IEA (5):
EDNRB, FGFR2, SIX1, TACSTD2, TNF

Shown not to apply (1):
- RAB33B (RAB33B, member RAS oncogene family): involved in, IMP PMID:20163571

GO term: regulation of epithelial cell proliferation
Any process that modulates the frequency, rate or extent of epithelial cell proliferation.
Identifier: GO:0050678
Parent terms: is a regulation of cell population proliferation
Regulates: regulates epithelial cell proliferation
Child terms with annotated genes: regulation of endothelial cell proliferation (169); regulation of keratinocyte proliferation (36); regulation of mammary gland epithelial cell proliferation (8); regulation of urothelial cell proliferation (1); positive regulation of epithelial cell proliferation (175); negative regulation of epithelial cell proliferation (130); regulation of epithelial cell proliferation involved in prostate gland development (1); regulation of type B pancreatic cell proliferation (8); regulation of synoviocyte proliferation (5); regulation of sebum secreting cell proliferation (1); regulation of cholangiocyte proliferation (2); regulation of thyroid gland epithelial cell proliferation (1); regulation of hepatocyte proliferation (10); regulation of epithelial cell proliferation involved in lung morphogenesis (5); regulation of lens epithelial cell proliferation (2)
